# Phenyl-pyridin-3-ylmethyl-amine

Organism: Homo sapiens
Source: DSigDB
Evidence: ChEMBL activity

Targets (1):
- EHMT2 (euchromatic histone lysine methyltransferase 2): Potency 44668.4 nM
